Compound: PD228963
Species: Homo sapiens
Database: Probes & Drugs

Targets (4):
- AMPC: biochemical pActivity 6.2
- FTL (ferritin light chain): biochemical pActivity 4.6
- LMNA (lamin A/C): biochemical pActivity 4.65
- MAPT (microtubule associated protein tau): biochemical pActivity 4.8
